Gene set: BL2432 (NCOA5)
Species: Homo sapiens
Database: Harmonizome dataset NURSA Protein Complexes
Set type: protein complex
Association: protein-protein complex associations by identification of protein in complex recovered using IP-MS
Measurement: protein complex by immuno-precipitation followed by mass spectrometry

Genes (293):
ACTB, ACTC1, ACTL6A, ACTR5, ADNP, AHNAK, AKAP8, ALDOA, ANLN, ANXA11, ANXA2, AP3S1, API5, ARFGAP2, ARHGEF2, ATP6V1D, BAG6, BUB3, C4B, CCAR2, CCT2, CCT5, CCT6A, CCT7, CDKN2AIP,
CEP170, CHD4, CHD8, CHERP, CKAP5, CLASP1, CLASP2, CNOT1, CNOT12, CNOT2, CNOT7, COQ8A, CPSF6, CPSF7, CSE1L, DCD, DDIT4, DDX17, DDX23, DDX39A, DDX3X, DDX3Y, DDX46, DDX5, DDX50,
DDX52, DHX15, DHX9, DIAPH1, DIAPH3, DIDO1, DMAP1, DNM1L, DNM2, DSP, DYNC1H1, EEF1A1, EEF1A2, EEF2, EFTUD2, EIF2S1, EIF3K, EIF4A2, EIF4G1, ENO1, ENO3, EP400, EWSR1, FANCI, FASN,
FEN1, FIP1L1, FLYWCH2, GAPDH, GATAD2B, GCN1, GTF2I, GTF3C1, GTF3C3, GTF3C5, HCFC1, HDAC1, HDLBP, HLTF, HNRNPA1, HNRNPA2B1, HNRNPA3, HNRNPAB, HNRNPC, HNRNPD, HNRNPF, HNRNPH1, HNRNPH2, HNRNPH3, HNRNPK,
HNRNPL, HNRNPLL, HNRNPM, HNRNPR, HNRNPU, HNRNPUL1, HNRNPUL2, HSP90AA1, HSP90AB1, HSP90B1, HSPA1B, HSPA1L, HSPA5, HSPA6, HSPA8, HSPA9, HSPB1, HSPD1, ILF2, INF2, INTS1, INTS7, IQGAP1, JUNB, KHDRBS1,
KIF23, KIF26A, KLF5, KPNA1, KPNA2, KPNB1, LDLRAP1, LMNA, LMNB1, LOC653155, LUC7L3, MAD1L1, MAD2L1, MAGED2, MAP2K2, MATR3, MKI67, MTA2, NACA, NAT10, NBEA, NCOA5, NDRG1, NFATC2IP, NONO,
NPM1, NUDC, NUDT21, NUMA1, NUP153, NUP155, NUP214, NUP58, PARP1, PBRM1, PCBP1, PCBP2, PDCD6IP, PDS5A, PIAS2, PIAS4, PLEC, PNO1, POLR1E, POLR1G, PPP1CC, PRDX2, PRDX6, PRKDC, PRPF8,
PRRC2C, PSMA5, PSME3, PSPC1, PTBP1, PUF60, PUM1, RAB1B, RACGAP1, RANBP2, RANGAP1, RBBP4, RBM10, RBM14, RBM25, RBM39, RBM4, RBMXL1, RCN1, RCOR1, RFC2, RFC3, RFC4, RFC5, RFX5,
RGPD3, RIF1, RPL10, RPL13, RPL15, RPL19, RPL6, RPL7, RPL7A, RPL8, RPLP0, RPRD2, RPS2, RPS27A, RPS3, RPS4Y1, RPS8, RRM2, RRN3, RRP1B, RUVBL1, RUVBL2, RXRB, SAFB, SCAF4,
SCAND3, SEC16A, SEPTIN10, SEPTIN2, SEPTIN6, SEPTIN7, SEPTIN9, SF3A1, SF3B1, SFPQ, SHC1, SHMT1, SMARCA4, SMARCA5, SMARCC2, SMARCE1, SMC1A, SMC3, SNRNP200, SNRNP40, SNRPA1, SPEN, STRAP, SYDE1, SYMPK,
TAF10, TAF9, TANC1, TARDBP, TCOF1, TK1, TKT, TMPO, TNPO3, TOP2A, TOP2B, TPI1, TPR, TRIP13, TRRAP, TTF2, TUBA1B, TUBA3E, TUBB, U2AF1, U2AF2, U2SURP, UBAP2L, UBE2K, USO1,
USP39, USP9X, VIM, WAPL, WDR5, WDR82, WRNIP1, WTAP, XPO1, XRCC6, YLPM1, YWHAG, YWHAQ, YY1, ZC3H14, ZNF326, ZNF429, ZNF638
